olfactory nerve formation
Canis lupus familiaris, Gene Ontology annotations

The process that gives rise to the olfactory nerve. This process pertains to the initial formation of a structure from unspecified parts. The olfactory nerve is a collection of sensory nerve rootlets that extend down from the olfactory bulb to the olfactory mucosa of the upper parts of the nasal cavity. This nerve conducts odor information to the brainstem.

Identifier: GO:0021628
Parent terms: is a cranial nerve formation; part of olfactory nerve morphogenesis
Aspect: biological process
Evidence codes: IEA electronic annotation

Genes annotated directly (1):
- PLXNA1 (plexin A1): involved in, IEA
